# utilization of iron source: decreased

Organism: Saccharomyces cerevisiae S288C
Source: Saccharomyces Genome Database phenotype annotations

The ability to utilize the specified compound as a source of iron.

Genes whose perturbation gives this phenotype (3):
- DAP1 (Dap1p): null, classical genetics, fails to grow on iron-depleted medium; iron levels depleted by the presence of 100uM BPS chelating a PMID:17954932
- ERG29 (Erg29p): reduction of function, classical genetics, low-iron medium PMID:9180083
- DRE2 (electron carrier DRE2): reduction of function, classical genetics PMID:18625724

Further genes annotated to more specific terms (36):
- AFT1 (DNA-binding transcription factor AFT1)
- ARN1 (siderophore transporter)
- DOA4 (ubiquitin-specific protease DOA4)
- EOS1 (Eos1p)
- ERG24 (delta(14)-sterol reductase)
- GCS1 (GTPase-activating protein GCS1)
- IES6 (Ies6p)
- MAC1 (Mac1p)
- NEM1 (Nem1-Spo7 phosphatase catalytic subunit NEM1)
- NGG1 (histone acetyltransferase NGG1)
- PHO86 (Pho86p)
- PKR1 (Pkr1p)
- SAC1 (phosphatidylinositol-3-phosphatase SAC1)
- SEC22 (SNAP receptor SEC22)
- SHP1 (protein phosphatase regulator SHP1)
- SWI3 (Swi3p)
- SWI4 (SBF complex DNA-binding subunit SWI4)
- UMP1 (Ump1p)
- VAC14 (Vac14p)
- VMA1 (H(+)-transporting V1 sector ATPase subunit A)
- VMA11 (H(+)-transporting V0 sector ATPase subunit c')
- VMA13 (H(+)-transporting V1 sector ATPase subunit H)
- VMA16 (H(+)-transporting V0 sector ATPase subunit c'')
- VMA2 (H(+)-transporting V1 sector ATPase subunit B)
- VMA21 (Vma21p)
- VMA22 (Vma22p)
- VMA3 (H(+)-transporting V0 sector ATPase subunit c)
- VMA6 (H(+)-transporting V0 sector ATPase subunit d)
- VMA8 (H(+)-transporting V1 sector ATPase subunit D)
- YCL007C
- YDR433W
- YKL118W
- YML012C-A
- YOR139C
- YOR331C
- ZAP1 (Zap1p)

Child terms with annotated genes: utilization of iron source: decreased (4,7-diphenyl-1,10-phenanthroline) (35); utilization of iron source: decreased (ferrirubin) (1)
